GO term: transforming growth factor beta receptor complex assembly
Species: Mus musculus
Database: Gene Ontology annotations
Description: The aggregation, arrangement and bonding together of a ligand-bound type II transforming growth factor beta (TGF-beta) receptor dimer with a type I TGF-beta receptor dimer, following ligand binding, to form a heterotetrameric TGF-beta receptor complex.
Identifier: GO:0007181
Synonyms: TGF-beta receptor complex assembly; TGF-beta:type II receptor:type I receptor complex assembly; TGFbeta receptor complex assembly
Parent terms: is a protein-containing complex assembly; part of transforming growth factor beta receptor signaling pathway
Aspect: biological process
Evidence codes: IEA electronic annotation; ISO sequence orthology; ISS sequence or structural similarity

Genes annotated directly (3):
- Tgfbr3 (transforming growth factor, beta receptor III): involved in, ISO
- Acvr1c (activin A receptor, type IC): involved in, ISO
- Eid2 (EP300 interacting inhibitor of differentiation 2): involved in, ISS; IEA; ISO
